Motor Cortex-cluster-LINC00507+ DSG3+ Layer 2-3 Glutamatergic Neuron
Homo sapiens, Enrichr library Azimuth 2023

Set type: marker genes of a cell type
Resource: https://azimuth.hubmapconsortium.org/

Genes (9):
ADCYAP1, BMPR1B, CBLN2, DLGAP1, DSG3, LINC00507, NOX4, SERPINE2, SV2C
